# FOXD1 (forkhead box D1)

Organism: Homo sapiens
Source: ChEA3 tissue library, liver
Content: genes co-expressed with the factor in samples of this tissue

Co-expressed genes (300):
PIANP, FOXL1, LPAR1, CHN1, TRHDE, TMEM35A, TPM2, ANO4, FOXF1, UCHL1, TBX2, TWIST2, HOXB5, GALNT5, SMIM43, PPM1AP1, SYT11, MARCHF4, LRRC17, NALF1, RGMB, TIMP2, MAP1A, FRMD6, CAMK1G,
WNT5B, CTHRC1, CLIP3, EPHB2, DKK3, CORO2B, LTBP1, LGALS1, PXDN, AK5, GLT8D2, GLI2, FMN2, BDKRB2, NTM, GAS6, RP11-404P21.8, CHRM2, GJA3, GREM1, LOXL1, PAMR1, CD44, TUBA1A, RGS20,
DNAI3, SHC3, CSDC2, COL1A1, SIX1, LTBP2, CEND1, EDIL3, TWSG1, SMAD3, SOCS5, EYA4, BDNF, CACNG7, ITGA2, SHANK1, NES, SYNC, BDKRB1, COL6A1, APCDD1L, PDE5A, ABCC1, PEA15, PRDM8,
PRSS12, PARVA, TBX5, GDF5, KCNK2, PALLD, TMEM158, CBARP, GPR176, LRRN4CL, SEPTIN11, FAP, FZD6, CDKN1A, ZNF469, WLS, MAMDC2, ACTG2, INA, ALDH1L2, SFRP1, ADAM19, PCDHGA12, COL12A1, HRH1,
TSHZ3, TRIM62, C14orf132, TAGLN3, EFEMP2, RTN4, HOXB6, CALU, EMILIN1, C11orf87, TRBV5-8, PCDHGA11, FGF2, KIRREL1, CKAP4, MICAL2, AL022397.1, TAGLN, FZD2, DDR2, FMN1, SEMA7A, GPSM1, TMTC1, ADGRB2,
RP11-598D12.4, LAYN, TMEM237, LOXL2, SCARA3, P3H3, AC008522.1, ANXA5, MDGA1, CSPG4, PCDHGC3, MTCL3, TRPA1, PCDH18, SIX4, ARMC9, NXPE3, AXL, RP11-989E6.13, F2RL2, MYLK, F2R, PCDHGB5, NAV1, CDH13,
CHPF2, MYL9, PLPPR4, FGF5, POPDC1, ITGB1, RPL7AP28, DIRAS1, MMP14, COL5A2, GLIS1, RAI14, AC006987.4, KITLG, SYDE1, FAM131B, FZD7, FSTL1, ATP6V0CP3, NCS1, CNTNAP1, PAPPA, ADAMTSL1, HIC1, NID2,
NIPAL3, EHD2, MAP4, FHOD1, VEGFC, ADAMTS14, HOXA5, TRAM2, ARHGAP23, UACA, RP11-579D7.8, IGFBP6, PDLIM4, CAVIN1, SLC6A15, REEP2, SGIP1, KRTAP1-5, TPBG, MRGPRF, RP11-73M18.2, UBTD1, NFIX, LARP6, AFAP1,
GPX8, NIBAN2, ADAM9, DZIP1, CLIC4, RP11-64K10.1, CAVIN3, RRAD, SH3PXD2A, VASN, HOXB2, SGCB, TCEAL7, VIM, SMURF2, RP11-178C3.8, SACS, NUDT11, KIRREL3, PGM5P4, SLC20A1, ZEB1, C8orf48, PKM, FKBP10,
COL1A2, FAIM2, GYG1, SCARF2, SNPH, GNA12, TPM4, CPT1C, IL11, SEPTIN2, TENM4, SVIL, CDK15, CNIH2, PCDHGB7, ARMCX2, TNFRSF11B, YKT6, FAM171A2, COL6A3, COL16A1, NLGN2, CCDC136, NRP1, FJX1,
NACAD, CAVIN4, PCDHGB3, SV2A, TNFRSF19, MRC2, NT5E, SNCB, DBIL5P, CLUHP10, CPA4, PCDHGA4, IL12A, ACTN1, SPRED3, PRKCA, ADGRA2, LCE2A, ARHGAP22, ULBP3, POPDC3, PFN2, DRAM1, IFNE, NPPC,
CD248, DNAJC18, DBN1, MEX3B, MXRA7, NRK, LRP11, NAT14, NSF, KIAA0408, PYGO1, INSYN2B, CACNA2D1, CCND1, IKBIP, VOPP1, TNC, C1orf216, DCBLD2, DCTN1, P2RX6, PKD2, WDR47, JCAD, SSC5D
